# ferritin receptor activity

Organism: Canis lupus familiaris
Source: Gene Ontology annotations
Aspect: molecular function
Evidence codes: IBA biological aspect of ancestor; IEA electronic annotation

Combining with ferritin, and delivering ferritin into the cell via endocytosis.

Genes annotated directly (1):
- SCARA5 (scavenger receptor class A member 5): enables, IEA; IBA

Identifier: GO:0070287
Synonyms: ferritin complex receptor activity
Parent terms: is a cargo receptor activity
